microRNA set: Cdkn1b
Species: Mus musculus
Database: miEAA, NPInter mature

microRNAs (8):
mmu-miR-24-1-5p, mmu-miR-377-3p, mmu-miR-6361, mmu-miR-6410, mmu-miR-323-3p, mmu-miR-5124b, mmu-miR-6369, mmu-miR-6413
